# chromosome 22q11.2 deletion syndrome, distal

Organism: Caenorhabditis elegans
Source: Alliance of Genome Resources disease annotations
Evidence codes: IMP mutant phenotype; ISO sequence orthology

A chromosomal deletion syndrome that has material basis in deletion of the chromosome 22q11.2 region, distinct from DiGeorge syndrome and velocardiofacial syndrome.

Associated genes (13):
- hrg-9 (Transport and Golgi organization protein 2 homolog): implicated, ISO PMID:26137170
- mrpl-40 (Large ribosomal subunit protein mL40): implicated, IMP PMID:26137170
- pash-1 (DRBM domain-containing protein): implicated, IMP PMID:26137170
- trxr-2 (putative glutathione reductase 2): implicated, IMP PMID:26137170
- pifk-1A (1-phosphatidylinositol 4-kinase;PhosphoInositide Four Kinase (PI-4 Kinase)): implicated, IMP PMID:26137170
- hira-1 (Protein HIRA;Protein HIRA-like C-terminal domain-containing protein): implicated, IMP PMID:26137170
- trm-2A (RRM domain-containing protein;tRNA (uracil(54)-C(5))-methyltransferase): implicated, ISO PMID:26137170
- K11H3.3 (Putative tricarboxylate transport protein, mitochondrial): implicated, IMP PMID:26137170
- prdh-1 (Proline dehydrogenase 1, mitochondrial): implicated, IMP PMID:26137170
- mdt-15 (Mediator of RNA polymerase II transcription subunit 15): implicated, IMP PMID:26137170
- evl-18 (Cell division control protein 45 homolog): implicated, IMP PMID:26137170
- mls-1 (T-box transcription factor mls-1): implicated, IMP PMID:26137170
- snap-29 (Soluble NSF attachment protein 29): implicated, IMP PMID:26137170

Identifier: DOID:0060413
Synonyms: DiGeorge syndrome and Velocardiofacial syndrome; distal 22q11.2 microdeletion syndrome
Parent terms: is a 22q11 Deletion Syndrome
